RNU2-1 (Homo sapiens): relations recorded in curated interaction databases

RNU2-1 interacts with DDX20 (BioGRID) [PMID 23221635]; GEMIN2 (BioGRID) [PMID 23221635]; GEMIN4 (BioGRID) [PMID 23221635]; GEMIN5 (BioGRID) [PMID 23221635]; GEMIN6 (BioGRID) [PMID 23221635]; GEMIN7 (BioGRID) [PMID 23221635]; GEMIN8 (BioGRID) [PMID 23221635]; PRPF40A (BioGRID) [PMID 15456888]; SMN1 (BioGRID) [PMID 23221635]; SMN2 (BioGRID) [PMID 23221635]; SND1 (BioGRID) [PMID 17632523]; SNORA81 (IntAct) [PMID 27184079]; SNORD11B (IntAct) [PMID 27184079]; SNORD13 (IntAct) [PMID 27184079]; SRSF1 (IntAct) [PMID 20797886]; STRAP (BioGRID) [PMID 23221635]; TCERG1 (BioGRID) [PMID 15456888].